# DNA methylation-dependent constitutive heterochromatin formation

Organism: Xenopus laevis
Source: Gene Ontology annotations
Aspect: biological process
Evidence codes: IEA electronic annotation; ISS sequence or structural similarity

Formation of constitutive heterochromatin by a pathway that includes methylation of genomic DNA such as CpG islands.

Genes annotated directly (2):
- setdb1.L (SET domain bifurcated 1 L homeolog): acts upstream of or within, ISS; IEA
- setdb1.S (SET domain bifurcated 1 S homeolog): acts upstream of or within, IEA

Further genes annotated to more specific terms (2):
ddx4.L, tdrd5.L

Identifier: GO:0006346
Synonyms: DNA methylation-dependent heterochromatin assembly; DNA methylation-dependent heterochromatin formation
Parent terms: is a constitutive heterochromatin formation
Child terms with annotated genes: gene silencing by piRNA-directed DNA methylation (2)
